# facial nerve motor nucleus

Organism: Danio rerio
Source: FishEnrichr library Phenotype GeneRIF Predicted zscore
Set type: genes predicted for the term from their co-expression with genes already linked to it

Genes (93):
- id1 (inhibitor of DNA binding 1, HLH protein)
- ripply1 (ripply transcriptional repressor 1)
- smo (smoothened, frizzled class receptor)
- olig4 (oligodendrocyte transcription factor 4)
- arf1 (ARF GTPase 1)
- lama1 (laminin subunit alpha 1)
- cdx4 (caudal type homeobox 4)
- ajuba (ajuba LIM protein)
- shox2 (shox homeobox 2)
- lfng (LFNG O-fucosylpeptide 3-beta-N-acetylglucosaminyltransferase)
- hes6 (hes family bHLH transcription factor 6)
- bmp2b (bone morphogenetic protein 2b)
- vangl2 (VANGL planar cell polarity protein 2)
- ybx1 (Y box binding protein 1)
- metap2b (methionyl aminopeptidase 2b)
- bms1 (BMS1 ribosome biogenesis factor)
- ism1 (isthmin 1)
- dpy30 (dpy-30 histone methyltransferase complex regulatory subunit)
- ewsr1a (EWS RNA binding protein 1a)
- fzd7a (frizzled class receptor 7a)
- wls (Wnt ligand secretion mediator)
- crabp2b (cellular retinoic acid binding protein 2, b)
- hdac1 (histone deacetylase 1)
- dvl2 (dishevelled segment polarity protein 2)
- tfap2a (transcription factor AP-2 alpha)
- foxc1a (forkhead box C1a)
- pnn (pinin, desmosome associated protein)
- lamb1a (laminin subunit beta 1a)
- her1 (hairy-related 1)
- fgf3 (fibroblast growth factor 3)
- gbx1 (gastrulation brain homeobox 1)
- ssrp1a (structure specific recognition protein 1a)
- irx7 (iroquois homeobox 7)
- akap12b (A-kinase anchoring protein 12b)
- qkia (QKI, KH domain containing, RNA binding a)
- gar1 (GAR1 ribonucleoprotein)
- sfrp1a (secreted frizzled-related protein 1a)
- gsc (goosecoid)
- hes3 (hes family bHLH transcription factor 3)
- cyp26a1 (cytochrome P450 family 26 subfamily A member 1)
- nog1 (noggin 1)
- myf5 (myogenic factor 5)
- meis3 (myeloid ecotropic viral integration site 3)
- ccnd1 (cyclin D1)
- gli2b (GLI family zinc finger 2b)
- greb1 (growth regulating estrogen receptor binding 1)
- elavl1a (ELAV like RNA binding protein 1a)
- kri1 (KRI1 homolog)
- dlx3b (distal-less homeobox 3b)
- igf2bp1 (insulin like growth factor 2 mRNA binding protein 1)
- smarca4a (SWI/SNF related BAF chromatin remodeling complex subunit ATPase 4a)
- fbl (fibrillarin rRNA 2'-O-methyltransferase)
- psenen (presenilin enhancer, gamma-secretase subunit)
- snai1a (snail family zinc finger 1a)
- hoxb8a (homeobox B8a)
- dag1 (dystroglycan 1)
- cers2b (ceramide synthase 2b)
- gpc4 (glypican 4)
- cdh2 (cadherin 2, type 1, N-cadherin (neuronal))
- efnb2b (ephrin B2b)
- rbmx (RNA binding motif protein X-linked)
- cdkn1ca (cyclin dependent kinase inhibitor 1Ca)
- sulf1 (sulfatase 1)
- yap1 (Yes1 associated transcriptional regulator)
- pes1 (pescadillo ribosomal biogenesis factor 1)
- lft1 (lefty1)
- meox1 (mesenchyme homeobox 1)
- ror2 (receptor tyrosine kinase-like orphan receptor 2)
- nop10 (NOP10 ribonucleoprotein homolog (yeast))
- msgn1 (mesogenin 1)
- cemip2 (cell migration inducing hyaluronidase 2)
- foxi1 (forkhead box i1)
- ephb4a (eph receptor B4a)
- snu13b (SNU13 homolog, small nuclear ribonucleoprotein b (U4/U6.U5))
- dld (deltaD)
- nom1 (nucleolar protein with MIF4G domain 1)
- her8a (hairy-related 8a)
- sae1 (SUMO1 activating enzyme subunit 1)
- fgf8a (fibroblast growth factor 8a)
- etv4 (ETS variant transcription factor 4)
- alcamb (activated leukocyte cell adhesion molecule b)
- ryk (receptor like tyrosine kinase)
- sec31a (SEC31 homolog A, COPII coat complex component)
- gata2a (GATA binding protein 2a)
- wnt5b (wingless-type MMTV integration site family, member 5b)
- fzd7b (frizzled class receptor 7b)
- selenoh (selenoprotein H)
- nucleolin (nucleolin multifunctional protein)
- foxd3 (forkhead box D3)
- leo1 (LEO1 component of Paf1/RNA polymerase II complex)
- apela (apelin receptor early endogenous ligand)
- rarab (retinoic acid receptor, alpha b)
- hoxd4a (homeobox D4a)
